# PMC4125356 F7

Organism: Homo sapiens
Source: Enrichr library PFOCR Pathways 2023
Set type: genes read from a pathway figure of a published paper
Resource: https://pfocr.wikipathways.org/

Genes (9):
BCR, BLNK, CD19, CD22, FOXP1, GAB1, LYN, PLCG2, SYK

Study: PMC4125356
